# Effector Memory T Cell Undefined Human

Organism: Homo sapiens
Source: Enrichr library CellMarker 2024
Set type: marker genes of a cell type
Resource: http://bio-bigdata.hrbmu.edu.cn/CellMarker/

Genes (9):
- CCR7 (C-C motif chemokine receptor 7)
- SAR1A (secretion associated Ras related GTPase 1A)
- IL7R (interleukin 7 receptor)
- SELL (selectin L)
- KLRG1 (killer cell lectin like receptor G1)
- LTB (lymphotoxin beta)
- TNFRSF25 (TNF receptor superfamily member 25)
- EOMES (eomesodermin)
- CD44 (CD44 molecule (IN blood group))
